GO term: 'de novo' CTP biosynthetic process
Species: Sus scrofa
Database: Gene Ontology annotations
Description: The chemical reactions and pathways resulting in the formation of cytidine 5'-triphosphate (CTP) from simpler components.
Identifier: GO:0044210
Synonyms: 'de novo' cytidine 5'-triphosphate biosynthetic process
Parent terms: is a CTP biosynthetic process
Aspect: biological process
Evidence codes: IEA electronic annotation

Genes annotated directly (3):
- CAD (carbamoyl-phosphate synthetase 2, aspartate transcarbamylase, and dihydroorotase): involved in, IEA
- CTPS1 (CTP synthase 1): involved in, IEA
- CTPS2 (CTP synthase 2): involved in, IEA
